microRNA set: intracellular phosphatidylinositol-3,5-bisphosphate-sensitive monatomic cation channel activity (GO:0097682)
Species: Mus musculus
Database: miEAA, GO Annotations indirect mature

microRNAs (1):
- mmu-miR-15a-5p
